# ethylene biosynthetic process

Organism: Arabidopsis thaliana
Source: Gene Ontology annotations
Aspect: biological process
Evidence codes: IDA direct assay; IEA electronic annotation; IMP mutant phenotype; ISS sequence or structural similarity; TAS traceable author statement

The chemical reactions and pathways resulting in the formation of ethylene (C2-H4, ethene), a simple hydrocarbon gas that can function in plants as a growth regulator.

Genes annotated directly (21):
- ACS9 (1-aminocyclopropane-1-carboxylate synthase 9): acts upstream of or within, IMP PMID:9952448 | involved in, IEA
- ACS6 (1-aminocyclopropane-1-carboxylic acid (acc) synthase 6): acts upstream of or within, TAS PMID:10080689; TAS PMID:16311726 | involved in, IEA
- MKK9 (MAP kinase kinase 9): acts upstream of or within, IDA PMID:18693252
- EFE (ethylene-forming enzyme): acts upstream of or within, TAS PMID:16311726; ISS PMID:8262380 | involved in, IEA
- AT3G15010 (RNA-binding (RRM/RBD/RNP motifs) family protein): acts upstream of or within, IMP PMID:18705666
- ACS4 (1-aminocyclopropane-1-carboxylate synthase 4): acts upstream of or within, TAS PMID:7642574 | involved in, IEA
- ACS5 (ACC synthase 5): acts upstream of or within, IMP PMID:9539813 | involved in, IEA
- ACS2 (1-amino-cyclopropane-1-carboxylate synthase 2): acts upstream of or within, TAS PMID:1357670; TAS PMID:1438312; TAS PMID:16311726 | involved in, IEA
- ACO1: involved in, IEA
- ACS8 (1-amino-cyclopropane-1-carboxylate synthase 8): acts upstream of or within, TAS PMID:12972669 | involved in, IEA
- ACS11 (1-aminocyclopropane-1-carboxylate synthase 11): involved in, IEA
- SAM1 (S-adenosylmethionine synthetase 1): acts upstream of or within, TAS PMID:16311726; TAS PMID:2535470
- AT1G77330 (2-oxoglutarate (2OG) and Fe(II)-dependent oxygenase superfamily protein): acts upstream of or within, TAS PMID:16212609 | involved in, IEA
- UBA2A (UBP1-associated protein 2A): acts upstream of or within, IMP PMID:18705666 | involved in, IEA
- D-CDES (D-cysteine desulfhydrase): acts upstream of or within, IMP PMID:19508369
- RUB1 (uncharacterized protein): acts upstream of or within, IMP PMID:15319484
- AT1G12010 (2-oxoglutarate (2OG) and Fe(II)-dependent oxygenase superfamily protein): acts upstream of or within, IMP PMID:19513806 | involved in, IEA
- ACS7 (1-amino-cyclopropane-1-carboxylate synthase 7): acts upstream of or within, TAS PMID:16311726 | involved in, IEA
- ACO2: acts upstream of or within, TAS PMID:16311726 | involved in, IEA
- PIL6 (phytochrome interacting factor 3-like 6): acts upstream of or within, IMP PMID:18065691
- AT2G41060 (RNA-binding (RRM/RBD/RNP motifs) family protein): acts upstream of or within, IMP PMID:18705666 | involved in, IEA

Shown not to apply (1):
- ACS1 (ACC synthase 1): involved in, IDA PMID:8566772

Identifier: GO:0009693
Synonyms: ethene biosynthesis; ethene biosynthesis from L-methionine; ethene biosynthetic process; ethene biosynthetic process from L-methionine; ethylene anabolism; ethylene biosynthesis
Parent terms: is a ethylene metabolic process; is a alkene biosynthetic process
